Pathway: Negative regulation of FGFR2 signaling
Species: Rattus norvegicus
Database: Reactome, Enrichment Map gene sets
Identifier: R-RNO-5654727.1
Note: members projected from human orthologs

Genes (34):
Braf, Cbl, Fgf1, Fgf10, Fgf16, Fgf17, Fgf18, Fgf2, Fgf20, Fgf22, Fgf23, Fgf3, Fgf4, Fgf5, Fgf6, Fgf7, Fgf8, Fgf9, Fgfr2, Frs2, Grb2, Mapk1, Mapk3, Mknk1, Ppp2ca,
Ppp2cb, Ppp2r1a, Ptpn11, Rps27a, Spry2, Src, Ubb, Ubbl1, Ubc
